Organism: Mus musculus
Source: Mouse Genome Informatics, Mammalian Phenotype annotations of single-gene genotypes

Genes whose perturbation gives this phenotype (12):
- Ank2 (ankyrin 2, brain): Ank2<tm1Bnt>/Ank2<tm1Bnt> PMID:11449000
- Foxe3 (forkhead box E3): Foxe3<rct>/Foxe3<rct> PMID:22002806
- Abi2 (abl interactor 2): Abi2<tm1Pen>/Abi2<tm1Pen> PMID:15572692
- Lim2 (lens intrinsic membrane protein 2): Lim2<To3>/Lim2<To3> PMID:9238094
- Agps (alkylglycerone phosphate synthase): Agps<bs2>/Agps<bs2> PMID:21353609
- Gbf1 (golgi-specific brefeldin A-resistance factor 1): Gbf1<em1Xzha>/Gbf1<+> PMID:39110251
- Crygs (crystallin, gamma S): Crygs<Opj>/Crygs<+> PMID:6877261
- Lss (lanosterol synthase): Lss<em1Zhaol>/Lss<em1Zhaol> PMID:34926465
- Cryab (crystallin, alpha B): Cryab<tm1.1Ady>/Cryab<+> PMID:21445271
- Lgr4 (leucine-rich repeat-containing G protein-coupled receptor 4): Lgr4<Gt(LST020)Byg>/Lgr4<Gt(LST020)Byg> PMID:18424556
- Pxdn (peroxidasin): Pxdn<mhdakta048>/Pxdn<mhdakta048> PMID:24895407
- Nrcam (neuronal cell adhesion molecule): Nrcam<tm1Fgr>/Nrcam<tm1Fgr> PMID:11449000

Phenotype: disorganized secondary lens fibers
deformation or misalignment of the elongated cells that form the crystalline lens
Identifier: MP:0002579
Synonyms: disorganised secondary lens fibres
Parent terms: is a abnormal lens fiber morphology
